Organism: Homo sapiens
Source: Harmonizome dataset GeneRIF Biological Term Annotations
Set type: biological term
Association: gene-biological term associations from literature-supported statements describing functions of genes
Measurement: association by literature curation

Genes (132):
SMAD1, DKK3, PXN, IL13, ACVRL1, BGN, HIF1A, STAT3, SMAD3, SKI, NOTCH1, TRIM33, SIK1, ELAVL1, HIVEP3, TNF, SMAD5, SOX2, ATF3, PTK2, PPARG, AMH, BMPR1B, CRTC2, MAPK14,
RANBP3, TTK, LOX, TCF15, RPS6KA5, SRF, CRTC1, ERBB2, ZFYVE9, BMP7, MAPK3, EGR1, SMAD7, PDPK1, JUN, TGFB1I1, MECOM, TGFB1, GREM1, USP15, ING5, DACH1, TRAF4, SMAD6, EDN1,
KLF10, VIM, CDH1, MMP9, ALOX5, YY1, FOS, KLF5, TGFBR2, FSTL3, SP1, PAK2, NFKB1, FN1, ILK, FST, GDF9, ACVR1, SMAD4, NF1, DAB2, RUNX2, SKIL, SKOR1, MEN1,
SMAD9, BTRC, PRL, PRKCD, TIMP3, BMP6, DROSHA, PIK3CA, FSHB, BMP2, SMURF2, ETV1, CITED2, BMP15, COP1, HGF, ID1, COL1A2, BMP4, GSK3B, GIPC1, NANOG, GDF5, LEPR, TGFB2,
XIAP, IL6, SMURF1, INHBA, YAP1, CCN2, NRAS, OLIG1, DIABLO, CDK4, POU1F1, MAPK1, SPTBN1, CAV1, BMPR2, IL1B, TGIF1, KRAS, SMAD2, RGS3, EGFR, CCL19, PTEN, NRP1, PIAS4,
MDM4, TGFBR1, ENG, SERPINE1, F11R, PARP1, STUB1

Gene list: smad
